# pharynx mesenchyme

Organism: Mus musculus
Source: Alliance of Genome Resources curated wild-type expression
Aspect: anatomical structure

Genes expressed here (18):
- Dach1 (dachshund family transcription factor 1): (TS23, RNA in situ) PMID:21267068
- Six2 (sine oculis-related homeobox 2): (TS17, RNA in situ) PMID:7720577; (TS15, RNA in situ) PMID:7720577
- Tbx1 (T-box 1): (TS15, RNA in situ) PMID:37052590
- Sox9 (SRY (sex determining region Y)-box 9): (TS15, immunohistochemistry) PMID:35140269; (TS17, RNA in situ) PMID:9636074; 2 more
- Ptch1 (patched 1): (TS15, RNA in situ) PMID:15680353; (TS17, RNA in situ) PMID:15680353
- Tfap2a (transcription factor AP-2, alpha): (TS19, RNA in situ) PMID:1989904
- Cryab (crystallin, alpha B): (TS21, RNA in situ) PMID:8989522
- Fgf7 (fibroblast growth factor 7): (TS24, RNA in situ) PMID:7655084
- Egfl6 (EGF-like-domain, multiple 6): (TS22, RNA in situ) PMID:11044626
- Isl1 (ISL1 transcription factor, LIM/homeodomain): (TS17, immunohistochemistry) PMID:22826212; (TS15, RNA in situ) PMID:19580802; 1 more
- Fgf6 (fibroblast growth factor 6): (TS22, RNA in situ) PMID:8223280
- Aplnr (apelin receptor): (TS15, RNA in situ) PMID:37052590
- Adamts9 (ADAM metallopeptidase with thrombospondin type 1 motif 9): (TS19, RNA in situ) PMID:15939373; (TS21, RNA in situ) PMID:15939373
- Lrrtm1 (leucine rich repeat transmembrane neuronal 1): (TS23, RNA in situ) PMID:21267068
- Wdr1 (WD repeat domain 1): (TS15, RNA in situ) PMID:29654745
- Nkx2-5 (NK2 homeobox 5): (TS19, immunohistochemistry) PMID:22826212; (TS17, immunohistochemistry) PMID:22826212
- Ets1 (Ets proto-oncogene 1, transcription factor): (TS18, RNA in situ) PMID:8179996
- Foxf1 (forkhead box F1): (TS15, knock-in reporter) PMID:12711542

Further genes annotated to more specific terms (112):
- Cyp26b1 (cytochrome P450, family 26, subfamily b, polypeptide 1)
- Adcy3 (adenylate cyclase 3)
- Epha4 (Eph receptor A4)
- Hgf (hepatocyte growth factor)
- Ntn1 (netrin 1)
- Twist1 (twist basic helix-loop-helix transcription factor 1)
- Wnt10a (WNT family member 10A)
- Runx3 (runt related transcription factor 3)
- Des (desmin)
- Pten (phosphatase and tensin homolog)
- Met (met proto-oncogene, receptor tyrosine kinase)
- Col1a2 (collagen, type I, alpha 2)
- Tlx1 (T cell leukemia, homeobox 1)
- Ano3 (anoctamin 3)
- Satb2 (special AT-rich sequence binding protein 2)
- Osr2 (odd-skipped related 2)
- Dgkq (diacylglycerol kinase, theta)
- Prrx1 (paired related homeobox 1)
- Fgf15 (fibroblast growth factor 15)
- Tnfrsf19 (tumor necrosis factor receptor superfamily, member 19)
- Gsk3a (glycogen synthase kinase 3 alpha)
- Zfp503 (zinc finger protein 503)
- Rxrg (retinoid X receptor gamma)
- Epha6 (Eph receptor A6)
- Fgf10 (fibroblast growth factor 10)
- Pde9a (phosphodiesterase 9A)
- Pbx1 (pre B cell leukemia homeobox 1)
- Mapk3 (mitogen-activated protein kinase 3)
- Fgf1 (fibroblast growth factor 1)
- Bmp2 (bone morphogenetic protein 2)
- Fgf8 (fibroblast growth factor 8)
- Mcu (mitochondrial calcium uniporter)
- Sox8 (SRY (sex determining region Y)-box 8)
- Smoc2 (SPARC related modular calcium binding 2)
- Capn6 (calpain 6)
- Fgf2 (fibroblast growth factor 2)
- Mapk1 (mitogen-activated protein kinase 1)
- Mir411 (microRNA 411)
- Foxf2 (forkhead box F2)
- Myot (myotilin)
- Efnb1 (ephrin B1)
- Scube2 (signal peptide, CUB domain, EGF-like 2)
- Dmp1 (dentin matrix protein 1)
- Ceacam1 (CEA cell adhesion molecule 1)
- Ror2 (receptor tyrosine kinase-like orphan receptor 2)
- Epha7 (Eph receptor A7)
- Tph1 (tryptophan hydroxylase 1)
- Mmp2 (matrix metallopeptidase 2)
- Crabp1 (cellular retinoic acid binding protein I)
- Pdgfra (platelet derived growth factor receptor, alpha polypeptide)
- Tgfb3 (transforming growth factor, beta 3)
- Map2k2 (mitogen-activated protein kinase kinase 2)
- Prnd (prion like protein doppel)
- Pip4k2a (phosphatidylinositol-5-phosphate 4-kinase, type II, alpha)
- C2cd3 (C2 calcium-dependent domain containing 3)
- Col5a2 (collagen, type V, alpha 2)
- Gli3 (GLI-Kruppel family member GLI3)
- Ano1 (anoctamin 1, calcium activated chloride channel)
- Marcks (myristoylated alanine rich protein kinase C substrate)
- Slitrk6 (SLIT and NTRK-like family, member 6)
- Hic1 (hypermethylated in cancer 1)
- Alx3 (aristaless-like homeobox 3)
- Zfp750 (zinc finger protein 750)
- Epha8 (Eph receptor A8)
- Tbx22 (T-box 22)
- Nnat (neuronatin)
- Grtp1 (GH regulated TBC protein 1)
- Tph2 (tryptophan hydroxylase 2)
- Sfrp5 (secreted frizzled-related sequence protein 5)
- Inhba (inhibin beta-A)
- Homer3 (homer scaffolding protein 3)
- Bmper (BMP-binding endothelial regulator)
- Vim (vimentin)
- Tgfb1 (transforming growth factor, beta 1)
- Axin2 (axin 2)
- Mest (mesoderm specific transcript)
- Rapgef5 (Rap guanine nucleotide exchange factor (GEF) 5)
- Mir376c (microRNA 376c)
- Ywhae (tyrosine 3-monooxygenase/tryptophan 5-monooxygenase activation protein, epsilon polypeptide)
- Uchl1 (ubiquitin carboxy-terminal hydrolase L1)
- Foxc2 (forkhead box C2)
- Fgf9 (fibroblast growth factor 9)
- Fgf16 (fibroblast growth factor 16)
- Acvr1 (activin A receptor, type 1)
- Apcdd1 (adenomatosis polyposis coli down-regulated 1)
- Tubb3 (tubulin, beta 3 class III)
- Abcf3 (ATP-binding cassette, sub-family F member 3)
- Epha3 (Eph receptor A3)
- Fgf13 (fibroblast growth factor 13)
- Fzd4 (frizzled class receptor 4)
- Enpp2 (ectonucleotide pyrophosphatase/phosphodiesterase 2)
- Mki67 (antigen identified by monoclonal antibody Ki 67)
- Acvr2b (activin receptor IIB)
- Fgf5 (fibroblast growth factor 5)
- Col1a1 (collagen, type I, alpha 1)
- Gdnf (glial cell line derived neurotrophic factor)
- Lrrn1 (leucine rich repeat protein 1, neuronal)
- Foxl1 (forkhead box L1)
- Dipk2a (divergent protein kinase domain 2A)
- Timp2 (tissue inhibitor of metalloproteinase 2)
- Wnt11 (WNT family member 11)
- Mir23b (microRNA 23b)
- Homer1 (homer scaffolding protein 1)
- Map2k1 (mitogen-activated protein kinase kinase 1)
- Fst (follistatin)
- Wnt5a (WNT family member 5A)
- Bmp4 (bone morphogenetic protein 4)
- Fgf18 (fibroblast growth factor 18)
- Il11ra2 (interleukin 11 receptor subunit alpha 2)
- Pik3r1 (phosphoinositide-3-kinase regulatory subunit 1)
- Tmcc3 (transmembrane and coiled coil domains 3)
- Acvr2a (activin receptor IIA)

Identifier: EMAPA:16707
Parent terms: is a foregut mesenchyme; part of pharynx
Child terms with annotated genes: tongue mesenchyme (116)
